Organism: Homo sapiens
Source: Alliance of Genome Resources disease annotations
Evidence codes: IAGP association of genotype and phenotype; IEA electronic annotation

Associated genes (5):
- GUSB (glucuronidase beta): marker via orthology, IEA based on Gusb (Rno)
- VPS33A (VPS33A core subunit of CORVET and HOPS complexes): implicated, IAGP
- HYAL1 (hyaluronidase 1): implicated, IAGP PMID:10339581
- NAGLU (N-acetyl-alpha-glucosaminidase): implicated via orthology, IEA based on K09E4.4 (Cel)
- ARSG (arylsulfatase G): implicated via orthology, IEA based on Arsg (Mmu)

Further genes annotated to more specific terms (14):
- IDS (iduronate 2-sulfatase)
- SGSH (N-sulfoglucosamine sulfohydrolase)
- GALNS (galactosamine (N-acetyl)-6-sulfatase)
- HGSNAT (heparan-alpha-glucosaminide N-acetyltransferase)
- GLB1 (galactosidase beta 1)
- TNFSF11 (TNF superfamily member 11)
- TNF (tumor necrosis factor)
- IDUA (alpha-L-iduronidase)
- ARSK (arylsulfatase family member K)
- ADAMTS5 (ADAM metallopeptidase with thrombospondin type 1 motif 5)
- GNS (glucosamine (N-acetyl)-6-sulfatase)
- CCL11 (C-C motif chemokine ligand 11)
- ARSB (arylsulfatase B)
- COASY (Coenzyme A synthase)

Disease: mucopolysaccharidosis
A lysosomal storage disease that involves the accumulation of glycosaminoglycans in the tissues and their excretion in the urine.
Identifier: DOID:12798
Synonyms: mucopolysaccharidoses
Parent terms: is a carbohydrate metabolic disorder; is a mucinoses; is a lysosomal storage disease
Child terms with annotated genes: mucopolysaccharidosis IX (1); mucopolysaccharidosis X (1); mucopolysaccharidosis II (1); mucopolysaccharidosis VI (4); mucopolysaccharidosis III (5); mucopolysaccharidosis I (1); mucopolysaccharidosis type VII (1); mucopolysaccharidosis IV (3)
